Gene set: HP_INCREASED_CIRCULATING_IGE_CONCENTRATION
Species: Homo sapiens
Database: MSigDB 2026.2.Hs, Human Phenotype Ontology
Description: Increased circulating IgE concentration. An abnormally increased overall level of immunoglobulin E in blood. [https://orcid.org/0000-0002-0736-9199]
Exact source: HP:0003212

Members (52):
RAG2, ADA, NCKAP1L, KRT74, IL21, CARD11, GPC3, GPC4, IL6ST, IKZF2, IL6R, CDSN, IKBKG, TYK2, SPINK5, ZNF341, ARPC5, CARD10, COL7A1, NFKBIA, RAG1, FASLG, STAT3, TRAF3, IL7R,
EGFR, COPZ1, DCLRE1C, WAS, SLC19A1, PGM3, CASP10, DOCK8, NSMCE3, ADAM17, IL2RA, EXTL3, MAN2B2, DSG1, KRT9, FAS, ITGAV, IPO8, TGFB1, IRAK4, STAT5B, FOXP3, STAT6, POLD3, CD247,
CARD9, DOCK11
